# negative regulation of protein phosphorylation (GO:0001933)

Organism: Rattus norvegicus
Source: miEAA, GO Annotations indirect mature

microRNAs (17):
rno-miR-21-5p, rno-miR-1-3p, rno-miR-26b-5p, rno-miR-216a-5p, rno-miR-290, rno-miR-26a-5p, rno-miR-351-5p, rno-miR-145-5p, rno-miR-17-5p, rno-miR-133b-5p, rno-miR-212-3p, rno-miR-144-3p, rno-miR-30a-5p, rno-miR-378a-5p, rno-miR-21-3p, rno-miR-378a-3p, rno-miR-132-3p
